Organism: Mus musculus
Source: Gene Ontology annotations
Aspect: biological process
Evidence codes: IC inferred by curator; IEA electronic annotation; ISO sequence orthology

Genes annotated directly (1):
- Lrrk2 (leucine-rich repeat kinase 2): involved in, IC PMID:22899650; IEA; ISO

GO term: Wnt signalosome assembly
The aggregation, arrangement and bonding together of a set of components to form a Wnt signalosome.
Identifier: GO:1904887
Synonyms: LRP5/6 signalosome assembly; LRP5/6 signalosome formation; Wnt signalosome complex assembly; Wnt signalosome complex formation; Wnt signalosome formation; Wnt-LRP5/6 signalosome assembly
Parent terms: is a protein-containing complex assembly
